Maoa
Mus musculus, miEAA, miRTarBase mature

microRNAs (13):
- mmu-miR-692
- mmu-miR-145a-5p
- mmu-miR-574-5p
- mmu-miR-2861
- mmu-miR-486b-5p
- mmu-miR-532-3p
- mmu-miR-328-3p
- mmu-miR-3091-3p
- mmu-miR-486a-5p
- mmu-miR-331-3p
- mmu-miR-3086-3p
- mmu-miR-199a-5p
- mmu-miR-3059-5p
